protein binding (part 21 of 61)
Homo sapiens, Gene Ontology annotations

Binding to a protein.

Identifier: GO:0005515
Synonyms: protein amino acid binding
Parent terms: is a binding
Child terms with annotated genes: SNARE binding (98); opsonin binding (21); complement binding (25); farnesylated protein binding (1); G-protein alpha-subunit binding (31); fibronectin binding (29); p53 binding (71); opsin binding (5); dystroglycan binding (12); signaling receptor binding (1356); calmodulin binding (123); lamin binding (17); profilin binding (12); beta-catenin binding (105); cytoskeletal protein binding (962); transcription factor binding (592); Wnt-protein binding (31); growth factor binding (128); enzyme binding (2112); protein domain specific binding (603); cytokine binding (142); clathrin binding (47); cyclin binding (32); hemoglobin binding (9); GTP-dependent protein binding (24); beta-2-microglobulin binding (11); kininogen binding (2); heat shock protein binding (133); translation initiation factor binding (33); G-protein beta-subunit binding (24); G-protein gamma-subunit binding (2); haptoglobin binding (2); ubiquitin-like protein binding (112); copper-dependent protein binding (2); GTPase activating protein binding (12); apolipoprotein binding (18); very-low-density lipoprotein particle binding (5); inhibin binding (4); nodal binding (6); co-receptor binding (13); histone binding (172); identical protein binding (2226); X11-like protein binding (1); ATP-dependent protein binding (7); SMC family protein binding (1); laminin binding (25); proteoglycan binding (40); angiostatin binding (4); phosphatidylinositol 3-kinase binding (27); insulin binding (5); insulin receptor substrate binding (13); transmembrane transporter binding (148); S100 protein binding (14); alpha-catenin binding (11); gamma-catenin binding (12); dynein light chain binding (9); dynein heavy chain binding (14); dynein intermediate chain binding (37); TRAIL binding (5); SMAD binding (79)
Aspect: molecular function
Further genes annotated only to more specific terms: 1014
Evidence codes: IDA direct assay; IMP mutant phenotype; IPI physical interaction; ISS sequence or structural similarity; TAS traceable author statement

Genes annotated directly, continued:
- ZNF620: enables, IPI with UniProtKB:A0A087WZT3 PMID:32296183; IPI with PLOD3 PMID:32296183; IPI with SLIT1 PMID:32296183; IPI with JRK PMID:32296183; 69 more
- OGFR: enables, IPI with TERF2IP PMID:21044950
- STAT5A: enables, IPI with PTPN1 PMID:12237455; IPI with BCL6 PMID:16819511; IPI with AGAP2 PMID:20075866; IPI with EGFR PMID:24658140; 2 more
- PPARG: enables, IPI with HMGA1 PMID:10428834; IPI with EDF1 PMID:12040021; IPI with PPARGC1A PMID:12522104; IPI with SMARCA4 PMID:14701856; 26 more
- ZNF79: enables, IPI with TRIM27 PMID:25416956; IPI with MDFI PMID:25416956; IPI with ZBTB24 PMID:32296183; IPI with KRT34 PMID:32296183; 4 more
- LVRN: enables, IPI with WFS1 PMID:32814053; IPI with GRN PMID:32814053
- CHRNA3: enables, IPI with VCP, UBXN2A, STUB1 PMID:26265139; IPI with LYPD6 PMID:27344019
- ZNF41: enables, IPI with KRTAP10-7 PMID:25416956; IPI with FAM9B PMID:25416956; IPI with FAM9B PMID:25910212; IPI with MFAP1 PMID:32296183; 3 more
- MAML2: enables, IPI with NOTCH1 PMID:12370315
- AKT1: enables, IPI with FOXO3 PMID:10102273; IPI with TCL1B PMID:10983986; IPI with MTCP1 PMID:10983986; IPI with TCL1A PMID:10983986; 166 more
- MBP: enables, IPI with UniProtKB:Q8I629 PMID:17064692; IPI with UniProtKB:Q64702 PMID:17174311; IPI with CTDSP1 PMID:25416956; IPI with CTDSP1 PMID:28514442; 7 more
- AHCY: enables, IPI with ANKRD40 PMID:25416956; IPI with APPBP2 PMID:25416956; IPI with C1orf50 PMID:25416956; IPI with ANKRD40 PMID:25910212; 9 more
- NTRK3: enables, IPI with PTPN1 PMID:12237455; IPI with DOK6 PMID:20565848; IPI with SORT1 PMID:21102451; IPI with SFN PMID:32707033; 13 more
- VPS39: enables, IPI with VPS11 PMID:23901104; IPI with STX17 PMID:24554770; IPI with PLEKHM1 PMID:28325809; IPI with VPS11 PMID:28514442; 23 more
- MPZL3: enables, IPI with MPZL2 PMID:21982860; IPI with MPZL2 PMID:32822567
- TEX264: enables, IPI with TMEM79 PMID:25416956; IPI with SQSTM1 PMID:31006538; IPI with MAP1LC3B PMID:31006538; IPI with TMEM79 PMID:31515488; 28 more
- DERL3: enables, IPI with VCP PMID:16449189; IPI with EDEM1 PMID:16449189; IPI with ERN1 PMID:19135427; IPI with SDCBP PMID:32296183; 14 more
- CWF19L1: enables, IPI with CWF19L2 PMID:32296183
- APOL3: enables, IPI with HAS3 PMID:32296183; IPI with GJB5 PMID:32296183; IPI with GJB1 PMID:32296183; IPI with IL7R PMID:32296183; 21 more
- FOXP3: enables, IPI with EP300 PMID:16652169; IPI with HDAC7 PMID:17360565; IPI with KAT5 PMID:17360565; IPI with RUNX1 PMID:17377532; 24 more
- COL6A2: enables, IPI with DISC1 PMID:12812986
- LIMD2: enables, IPI with PSMA6 PMID:25416956
- XPO1: enables, IPI with NUP42 PMID:10358091; IPI with RAN, UniProtKB:Q69383 PMID:10557333; IPI with UniProtKB:Q69383 PMID:10557333; IPI with UniProtKB:Q69383 PMID:11000203; 37 more
- CCDC59: enables, IPI with NKX2-1 PMID:11152647; IPI with MAGEA8 PMID:32296183
- CD58: enables, IPI with CD2 PMID:10380930; IPI with CD2 PMID:21982860; IPI with CMTM6 PMID:28813417; IPI with CD2 PMID:32822567; 2 more
- SPATA2L: enables, IPI with GRB2 PMID:28514442; IPI with NCK2 PMID:32296183; IPI with GRB2 PMID:32296183; IPI with PRKN PMID:32814053; 18 more
- ZNF263: enables, IPI with SCAND1 PMID:16189514; IPI with TRIM41 PMID:16189514; IPI with CLK2 PMID:25416956; IPI with CLK3 PMID:25416956; 26 more
- TMEM182: enables, IPI with SYNE4 PMID:25416956; IPI with LGALS3 PMID:28514442; IPI with TMEM218 PMID:32296183; IPI with CLDN5 PMID:32296183; 12 more
- SLC38A4: enables, IPI with GJA8 PMID:32296183
- SRSF6: enables, IPI with SRSF4 PMID:16189514; IPI with RNPS1 PMID:16189514; IPI with SRPK1 PMID:23602568; IPI with LUC7L2 PMID:25416956; 7 more
- RCOR2: enables, IPI with KDM1A PMID:24726434; IPI with KDM1A PMID:28420882
- DCTN3: enables, IPI with VPS37C PMID:32296183; IPI with KRT34 PMID:32296183; IPI with PITX1 PMID:32296183; IPI with TRIP13 PMID:32296183; 7 more
- LPA: enables, IPI with FN1 PMID:2531657; IPI with APOH PMID:9269765; IPI with FN1 PMID:9269765
- SLC4A3: enables, IPI with TRAF2 PMID:32296183
- SLC52A1: enables, IPI with SLC7A1 PMID:32296183; IPI with IFNGR2 PMID:32296183; IPI with GJA8 PMID:32296183; IPI with AQP6 PMID:32296183; 5 more
- SEC22B: enables, IPI with BNIP1 PMID:15272311; IPI with UniProtKB:Q5I940 PMID:16354670; IPI with SEC24A PMID:17499046; IPI with SEC23A PMID:17499046; 61 more
- PMM2: enables, IPI with ACY3 PMID:25416956; IPI with ACY3 PMID:26871637; IPI with UniProtKB:Q6FHY5 PMID:32296183; IPI with ACY3 PMID:32296183; 1 more
- RAB42: enables, IPI with NTAQ1 PMID:32296183
- UTS2R (urotensin 2 receptor): enables, IPI with RAMP1 (occurs in plasma membrane) PMID:39083597; IPI with RAMP2 (occurs in plasma membrane) PMID:39083597; IPI with RAMP3 (occurs in plasma membrane) PMID:39083597
- FRMD3: enables, IPI with TMEM218 PMID:32296183; IPI with CYB5B PMID:32296183; IPI with ZFPL1 PMID:32296183; IPI with TMEM97 PMID:32296183; 8 more
- AKIRIN1: enables, IPI with GOPC PMID:25416956
- RPS4X: enables, IPI with UniProtKB:P19712-PRO_0000038050 PMID:24965446; IPI with UniProtKB:G5E9A7 PMID:32814053; IPI with LMNA PMID:32814053; IPI with CCK PMID:32814053; 11 more
- ZBTB47: enables, IPI with ZNF16 PMID:32296183; IPI with TLE5 PMID:32296183; IPI with ZNF394 PMID:32296183; IPI with MTUS2 PMID:32296183; 7 more
- GTF2IRD2B: enables, IPI with TRIM54 PMID:32296183
- POLD1: enables, IPI with POLD2 (occurs in delta DNA polymerase complex) PMID:12403614; IPI with POLD4 (occurs in delta DNA polymerase complex) PMID:12403614; IPI with WRNIP1 PMID:15670210; IPI with PCNA PMID:15805117; 21 more
- TSGA10 (testis specific 10): enables, IPI with BIRC2 PMID:21516116; IPI with BCL6B PMID:25416956; IPI with UniProtKB:C0H5X2 PMID:25416956; IPI with ZBTB24 PMID:25416956; 75 more
- CIB2: enables, IPI with ITGA2B PMID:22779914; IPI with ITGA7 PMID:22779914; IPI with MYO7A PMID:23023331; IPI with WHRN PMID:23023331; 22 more
- PLG: enables, IPI with ATP5F1B PMID:10077593; IPI with ATP5F1A PMID:10077593; IPI with AMOT PMID:11257124; IPI with UniProtKB:P00779 PMID:12456874; 42 more
- BOK: enables, IPI with BNIP3 PMID:15868100; IPI with ITPR1 PMID:23884412; IPI with HSPD1 PMID:32814053; IPI with ATP1A3 PMID:32814053; 4 more
- TEDC1: enables, IPI with DDIT3 PMID:18330356; IPI with DDIT3 PMID:20562859; IPI with DDIT3 PMID:33961781; IPI with TEDC2 PMID:33961781
- ANKRD44: enables, IPI with USP6 (occurs in plasma membrane) PMID:16555005; IPI with PPP6R1 PMID:18186651; IPI with PPP6R1 PMID:24255178; IPI with WWP2 PMID:25416956; 7 more
- TXNIP: enables, IPI with TXN PMID:10814541; IPI with SCEL PMID:14632196; IPI with TXN PMID:17260951; IPI with ECD PMID:23880345; 5 more
- COL20A1: enables, IPI with REL PMID:25416956; IPI with TEX11 PMID:25416956; IPI with FAM9B PMID:25416956
- MORN5: enables, IPI with HAT1 PMID:32296183; IPI with TLX3 PMID:32296183; IPI with USP2 PMID:32296183; IPI with AGXT PMID:32296183; 5 more
- ITGB3BP: enables, IPI with ARFIP2 PMID:16189514; IPI with CERT1 PMID:16189514; IPI with UniProtKB:B2RDC9 PMID:25416956; IPI with ARFIP2 PMID:25416956; 41 more
- HYOU1: enables, IPI with HSPA5 (occurs in nucleus) PMID:26496610; IPI with HSPA5 (occurs in nucleus) PMID:30021884; IPI with HSPA5 (occurs in nucleus) PMID:33961781
- NFKBIE: enables, IPI with PPP6R2 PMID:14743216; IPI with REL PMID:14743216; IPI with ANKHD1 PMID:14743216; IPI with PPP6R1 PMID:14743216; 10 more
- MYOZ3 (myozenin 3): enables, IPI with LDB3 PMID:10427098; IPI with TCAP PMID:11842093; IPI with PPP3CA PMID:11842093; IPI with FAM168B PMID:32296183; 79 more
- GPR55: enables, IPI with RAMP1 (occurs in plasma membrane) PMID:39083597
- RXFP1: enables, IPI with AKAP5 PMID:20664520; IPI with C1QTNF8 PMID:24014093; IPI with RAMP2 (occurs in plasma membrane) PMID:39083597; IPI with RAMP3 (occurs in plasma membrane) PMID:39083597
- SCN2B: enables, IPI with SCN2A PMID:30765605
- RNF19B (ring finger protein 19B): enables, IPI with UBE2L6 PMID:16709802; IPI with UBE2L3 PMID:16709802; IPI with UCKL1 (occurs in cytoplasm) PMID:16709802; IPI with AP1M1 PMID:28514442; 27 more
- MED7: enables, IPI with MED10 (occurs in nucleus; occurs in mediator complex) PMID:14576168; IPI with MED26 (occurs in nucleus; occurs in mediator complex) PMID:15175163; IPI with MED10 (occurs in nucleus; occurs in mediator complex) PMID:15175163; IPI with HGS PMID:16189514; 30 more
- SYT9: enables, IPI with UPK1B PMID:32296183; IPI with TMEM50A PMID:32296183; IPI with TMBIM6 PMID:32296183
- ISM2: enables, IPI with SCN3B PMID:32296183
- SLC47A1: enables, IPI with FXYD6 PMID:32296183
- GUCA1A: enables, IPI with GSC2 PMID:32296183; IPI with AGR2 PMID:32296183; IPI with PRKAR1B PMID:32296183; IPI with DDIT4L PMID:32296183; 3 more
- PNKD: enables, IPI with MAPK3 (occurs in cytoplasm) PMID:25066297; IPI with MAGEA11 PMID:25416956; IPI with KCTD9 PMID:25416956; IPI with MAGEA11 PMID:25910212; 3 more
- ABHD15: enables, IPI with KRT34 PMID:32296183; IPI with SAT1 PMID:32296183; IPI with WTAP PMID:32296183; IPI with VWC2 PMID:32296183; 1 more
- RHBDF1: enables, IPI with PSMG1 PMID:26109405; IPI with PSMG2 PMID:26109405; IPI with PR:Q3UFK8 PMID:29897333; IPI with ADAM17 PMID:29897333; 3 more
- KLC4: enables, IPI with KRT13 PMID:25416956; IPI with TADA2A PMID:25416956; IPI with KRT15 PMID:25416956; IPI with MEOX2 PMID:25416956; 23 more
- PRELID3A: enables, IPI with TRIAP1 PMID:26071602
- FTSJ1: enables, IPI with CERT1 PMID:32296183
- TFCP2: enables, IPI with HDAC1, UniProtKB:Q86UQ8, KAT2B PMID:15273251; IPI with UniProtKB:Q86UQ8-2 PMID:16263792; IPI with RNF2 PMID:18629613; IPI with UBP1 PMID:20211142; 67 more
- TMEM89: enables, IPI with UniProtKB:P0C0L4 PMID:28514442; IPI with UniProtKB:P0C0L4 PMID:33961781
- SORBS3: enables, IPI with SAFB2 (occurs in focal adhesion) PMID:12660241; IPI with RARG PMID:15734736; IPI with HNRNPK PMID:16189514; IPI with KIAA0408 PMID:16189514; 127 more
- UBE2C: enables, IPI with CDH1 PMID:19822757; IPI with MAPK7 PMID:32296183; IPI with GNB2 PMID:32814053
- ETHE1: enables, IPI with KRTAP19-2 PMID:32296183; IPI with ATG9A PMID:32296183; IPI with TXN2 PMID:32296183; IPI with GORASP2 PMID:32296183
- RETREG2 (reticulophagy regulator family member 2): enables, IPI with MAP1LC3B PMID:21900206; IPI with MAP1LC3B PMID:26040720
- RAPSN: enables, IPI with TGFBR2 PMID:32814053; IPI with SNCA PMID:32814053; IPI with HTT PMID:32814053; IPI with SERPINH1 PMID:32814053; 2 more
- SIX1: enables, IPI with UniProtKB:O35984 PMID:15141091; IPI with EYA1 PMID:15141091; IPI with MDFI PMID:16189514; IPI with EYA2 PMID:19497856; 20 more
- TIFAB: enables, IPI with TIFA PMID:15047173; IPI with SQSTM1 (has input SQSTM1) PMID:26458771; IPI with TIFA (has input TRAF6) PMID:26458771; IPI with TRAF6 (occurs in cytoplasm; has input TRAF6) PMID:26458771; 2 more
- TRAF3IP2 (TRAF3 interacting protein 2): enables, IPI with TRAF6 PMID:12459498; IPI with TRAF6 PMID:21516116; IPI with IL17RC PMID:24120361; IPI with IL17RA PMID:24120361; 7 more
- TCAP (titin-cap): enables, IPI with MYOZ1 PMID:10984498; IPI with MYOZ3 PMID:11842093; IPI with TTN PMID:11846417; IPI with CSRP3 PMID:15582318; 58 more
- TM4SF1: enables, IPI with SDCBP2 PMID:11102519; IPI with SDCBP2 (occurs in apical part of cell) PMID:11102519
- VTCN1: enables, IPI with NCALD PMID:28514442; IPI with NCALD PMID:33961781
- TNFRSF14: enables, IPI with TNFSF14 PMID:10318773; IPI with CD160 PMID:18193050; IPI with TRAF2 PMID:19332782; IPI with CD160 PMID:21982860; 15 more
- NUP160: enables, IPI with SEC13 PMID:15146057; IPI with NUP107 PMID:15146057; IPI with NUP43 PMID:15146057; IPI with DISC1 PMID:17043677; 4 more
- ZNF326: enables, IPI with BRINP1 (occurs in nucleus) PMID:22446626; IPI with CCAR2 PMID:22446626; IPI with KPNA5 PMID:32296183; IPI with KHDRBS3 PMID:32296183; 4 more
- C1QTNF1: enables, IPI with AVPR2 PMID:12409230; IPI with SGTA PMID:16189514; IPI with SGTA PMID:25416956; IPI with LNX1 PMID:25416956; 8 more
- GAP43: enables, IPI with APP PMID:30664241; IPI with DRD4 PMID:32814053; IPI with PRKCD PMID:9139733
- ZNF274: enables, IPI with TRIM28 PMID:21170338; IPI with SETDB1 PMID:21170338; IPI with ATRX PMID:27029610
- DFFA (DNA fragmentation factor subunit alpha): enables, IPI with DFFB PMID:11371636; IPI with DFFB PMID:19882353; IPI with UniProtKB:O54788 PMID:22727028; IPI with HSPB1 PMID:25277244; 4 more
- LPIN1: enables, IPI with KIF1B PMID:32814053; IPI with WFS1 PMID:32814053; IPI with FOS PMID:32814053; IPI with HSPB1 PMID:32814053; 16 more
- ZSCAN25: enables, IPI with ZSCAN22 PMID:32296183; IPI with SCAND1 PMID:32296183; IPI with CSNK2A1 PMID:32296183; IPI with DVL3 PMID:32296183; 1 more
- NPY: enables, IPI with NR1H2 PMID:32296183; IPI with UBQLN2 PMID:32296183
- SIMC1: enables, IPI with DNAJB11 PMID:21900206; IPI with CAPN3 PMID:23707407; IPI with CTBP1 PMID:23707407; IPI with DNAJB11 PMID:28514442; 5 more
- BOD1L2 (biorientation of chromosomes in cell division 1 like 2): enables, IPI with CRX PMID:32296183; IPI with PRKAR1B PMID:32296183; IPI with TRAF2 PMID:32296183; IPI with UniProtKB:Q6FHY5 PMID:32296183; 1 more
- TOM1L2: enables, IPI with TOLLIP PMID:16412388; IPI with TOLLIP PMID:20936779; IPI with MYO6 PMID:23023224; IPI with FAM9B PMID:32296183; 5 more
- KRTAP4-1: enables, IPI with IL10 PMID:32296183; IPI with PSMA1 PMID:32296183; IPI with OTX1 PMID:32296183; IPI with HOXA1 PMID:32296183; 22 more
- HYCC1: enables, IPI with PI4KA PMID:26571211; IPI with TTC7B PMID:26571211; IPI with CCNDBP1 PMID:26871637; IPI with TRIM27 PMID:26871637; 3 more
- CALM2: enables, IPI with EPB41 PMID:10692436; IPI with LYST PMID:11984006; IPI with CACNA1C PMID:15140941; IPI with UniProtKB:P03406 PMID:15632291; 7 more
- CDCA7: enables, IPI with WFS1 PMID:32814053; IPI with HTT PMID:32814053
- CLINT1: enables, IPI with GGA2 PMID:12429846; IPI with UniProtKB:P22892 PMID:14675752; IPI with UniProtKB:O88384 PMID:18033301; IPI with VTI1B PMID:18033301; 8 more
- FAM50B: enables, IPI with LDOC1 PMID:19060904; IPI with IKZF1 PMID:21516116; IPI with TRIM37 PMID:25416956; IPI with GFAP PMID:25416956; 46 more
- LIN54: enables, IPI with MYBL2 PMID:17531812; IPI with RBL2 PMID:17531812; IPI with MYBL2 PMID:19725879; IPI with RBL2 PMID:19725879; 6 more
- GM2A: enables, IPI with ACTA2 PMID:28514442; IPI with ACTA2 PMID:33961781
- PRMT8: enables, IPI with PRMT1 PMID:16051612; IPI with FYN PMID:17925405; IPI with PRMT2 PMID:17925405; IPI with EWSR1 PMID:18320585; 15 more
- ZMAT3 (zinc finger matrin-type 3): enables, IPI with HNRNPA2B1 PMID:18519039; IPI with DHX9 PMID:18519039; IPI with AGO2 PMID:23085987; IPI with PRKRA PMID:25416956; 3 more
- SPPL2A: enables, IPI with SGTA PMID:16189514; IPI with ITM2B PMID:17965014; IPI with SGTA PMID:25416956; IPI with SGTA PMID:32296183; 1 more
- HEPH: enables, IPI with GLRX3 PMID:32296183; IPI with TF PMID:37277838
- BICD2 (BICD cargo adaptor 2): enables, IPI with NCKAP1L PMID:16417406; IPI with RANBP2 PMID:20386726; IPI with DYNC1I1 PMID:23664119; IPI with RAB6A PMID:23664119; 41 more
- TMEM140 (transmembrane protein 140): enables, IPI with SYNE4 PMID:25416956; IPI with CLDN5 PMID:32296183; IPI with MGST3 PMID:32296183; IPI with GPR42 PMID:32296183; 42 more
- COA7: enables, IPI with CHCHD4 PMID:30885959; IPI with SNRPB PMID:32296183; IPI with SUOX PMID:32296183; IPI with TLE5 PMID:32296183; 20 more
- GSTT1 (glutathione S-transferase theta 1): enables, IPI with ACTN2 PMID:25910212; IPI with LRP2BP PMID:28514442; IPI with LRP2BP PMID:33961781
- DENND1C: enables, IPI with SNAPIN PMID:32296183
- CYSRT1: enables, IPI with LCE1D PMID:27107012; IPI with KRTAP1-3 PMID:27107012; IPI with IQCN PMID:32296183; IPI with FEZF1 PMID:32296183; 503 more
- GZMM: enables, IPI with SERPINB4 PMID:21857942; IPI with ZNF774 PMID:32296183
- CLIC2: enables, IPI with TRAPPC2 PMID:12681486; IPI with TPRN PMID:32296183
- EMC7 (ER membrane protein complex subunit 7): enables, IPI with PDIA4 PMID:28514442; IPI with WLS PMID:28734904; IPI with WLS PMID:31286866; IPI with CYSRT1 PMID:32296183; 6 more
- DGKD: enables, IPI with DGKD PMID:12200442; IPI with UniProtKB:P17427 PMID:17880279
- ANAPC15: enables, IPI with CEP19 PMID:32296183
- RAP1GAP2: enables, IPI with UniProtKB:Q99N50 PMID:24284068; IPI with UniProtKB:Q6FHY5 PMID:32296183; IPI with RAP1GAP PMID:33961781
- LRCH2: enables, IPI with DOCK8 PMID:24255178; IPI with DOCK8 PMID:28514442; IPI with DOCK8 PMID:32203420; IPI with TEX11 PMID:32296183; 1 more
- ZNF432 (zinc finger protein 432): enables, IPI with DCDC2 PMID:32296183
- ZC3HC1: enables, IPI with BCAR1 PMID:16105984; IPI with UniProtKB:Q6P5Z4 PMID:16105984; IPI with SASS6 PMID:28514442; IPI with ETNPPL PMID:28514442; 5 more
- ZCCHC10: enables, IPI with PSME3 PMID:16189514; IPI with STAC3 PMID:16189514; IPI with THAP1 PMID:16189514; IPI with PRPF40A PMID:22365833; 54 more
- MPHOSPH6: enables, IPI with EXOSC2 (occurs in exosome (RNase complex)) PMID:11719186; IPI with MTREX PMID:15231747; IPI with EXOSC10 PMID:15231747; IPI with EXOSC10 PMID:16396833; 8 more
- PMEPA1: enables, IPI with LDLRAD4 PMID:24627487; IPI with SGTA PMID:32296183; IPI with EPN2 PMID:32296183; IPI with UBASH3A PMID:32296183; 2 more
- AQP2: enables, IPI with CREB3 PMID:25910212; IPI with UniProtKB:A0A7L8Y648 PMID:32176498; IPI with TMEM218 PMID:32296183; IPI with UniProtKB:A5PKU2 PMID:32296183; 36 more
- FOXC2: enables, IPI with TRIM27 PMID:25416956; IPI with TAX1BP1 PMID:25416956; IPI with RBPMS PMID:25416956; IPI with CNOT7 PMID:25416956; 3 more
- MAPRE3 (microtubule associated protein RP/EB family member 3): enables, IPI with APC2 PMID:10644998; IPI with LMO2 PMID:16189514; IPI with MAPRE2 PMID:16189514; IPI with UniProtKB:Q9QWI6-2 (occurs in microtubule) PMID:19146815; 72 more
- CDIPT: enables, IPI with SDCBP PMID:25416956; IPI with RTN3 PMID:25416956; IPI with KCNK1 PMID:32296183; IPI with MGST3 PMID:32296183; 48 more
- ALB (albumin): enables, IPI with BRCA2 PMID:16099937; IPI with TFRC PMID:23384347; IPI with WFS1 PMID:32814053; IPI with PPARA PMID:32814053; 5 more
- COPG1: enables, IPI with SACM1L PMID:14527956; IPI with NUDCD1 PMID:25036637; IPI with CFTR PMID:26618866; IPI with CFTR PMID:29924966; 6 more
- CHRM3: enables, IPI with NALCN PMID:19575010; IPI with CHRM5 PMID:20398705; IPI with TMEM147 PMID:21056967; IPI with RAMP2 (occurs in plasma membrane) PMID:39083597; 1 more
- SLC7A6 (solute carrier family 7 member 6): enables, IPI with DOLK PMID:32296183
- EPO: enables, IPI with EPOR PMID:26481148; IPI with EPHB4 PMID:26481148; IPI with EPOR PMID:29997244; IPI with MAN1A1 PMID:33961781; 1 more
- STXBP5L: enables, IPI with STX2 PMID:32296183; IPI with STX12 PMID:32296183; IPI with GPSM3 PMID:32296183
- METTL2A: enables, IPI with DALRD3 PMID:32427860
- TPK1: enables, IPI with OPLAH PMID:32296183
- TMED8: enables, IPI with TMEM218 PMID:32296183; IPI with EI24 PMID:32296183; IPI with MDK PMID:32296183; IPI with TMEM115 PMID:32296183; 28 more
- DAB2IP: enables, IPI with MAP3K5 PMID:12813029; IPI with TRAF2 PMID:17389591; IPI with AKT1 PMID:19903888; IPI with AXIN1 PMID:20080667; 3 more
- CDC42BPG: enables, IPI with TBK1 PMID:21903422; IPI with TBK1 PMID:32707033
- PPM1A: enables, IPI with DVL1 PMID:10644691; IPI with DVL2 PMID:10644691; IPI with AXIN1 PMID:10644691; IPI with DVL3 PMID:10644691; 14 more
- CBX3: enables, IPI with TRIM28 PMID:10330177; IPI with MIS12 PMID:15502821; IPI with UniProtKB:P68431 PMID:16415788; IPI with L3MBTL1 PMID:17540172; 56 more
- RELL2: enables, IPI with PLSCR1 PMID:22052202; IPI with OXSR1 PMID:25416956; IPI with OXSR1 PMID:28514442; IPI with ZNF32 PMID:28514442; 22 more
- FBXO42: enables, IPI with RBPJ PMID:25609649; IPI with GSK3A PMID:28514442; IPI with GSK3A PMID:30824926; IPI with TPP1 PMID:32814053; 5 more
- DMC1: enables, IPI with BRCA2 PMID:17541404; IPI with RAD51AP1 PMID:17996711; IPI with BRCA2 PMID:20729832; IPI with RAD51AP1 PMID:21307306; 21 more
- ZAR1: enables, IPI with DYNLL2 PMID:32296183
- KATNB1: enables, IPI with CAMSAP2 PMID:24486153; IPI with CAMSAP3 PMID:24486153; IPI with KATNA1 PMID:26496610; IPI with KATNA1 PMID:26929214; 6 more
- CEP20: enables, IPI with CCDC116 PMID:32296183
- TIMP3: enables, IPI with AGTR2 PMID:18344519; IPI with ADAM17 PMID:18638486
- SLC5A4: enables, IPI with KASH5 PMID:32296183; IPI with GOLM1 PMID:32296183; IPI with MS4A3 PMID:32296183; IPI with TMEM237 PMID:32296183
- GCNT1: enables, IPI with GOLPH3 PMID:23027862; IPI with GOLPH3 (occurs in Golgi apparatus) PMID:23027862
- GMEB2 (glucocorticoid modulatory element binding protein 2): enables, IPI with ATXN1 PMID:16713569; IPI with CDC7 PMID:32296183; IPI with LMO2 PMID:32296183; IPI with ATXN1 PMID:32296183; 13 more
- FGD2: enables, IPI with KLHL12 PMID:25416956; IPI with TMEM239 PMID:25416956; IPI with PLEKHG4 PMID:32296183; IPI with RPRM PMID:32296183
- ARL8B: enables, IPI with VPS41 PMID:21802320; IPI with PLEKHM2 PMID:22172677; IPI with BORCS5 PMID:25898167; IPI with SNW1 PMID:28325809; 7 more
- DNASE1L2 (deoxyribonuclease 1 like 2): enables, IPI with HSPA5 PMID:28514442; IPI with HSPA5 PMID:33961781
- LZTS2 (leucine zipper tumor suppressor 2): enables, IPI with TRIM29 PMID:16189514; IPI with ZNF581 PMID:16189514; IPI with GPANK1 PMID:21516116; IPI with HSPD1 PMID:21516116; 255 more
- FAM124A: enables, IPI with FOXP2 PMID:25416956; IPI with ZNF250 PMID:25416956; IPI with TLE5 PMID:25416956; IPI with ROCK1 PMID:25416956; 22 more
- ETS2: enables, IPI with CDK10 PMID:18242510; IPI with TWIST1 PMID:18598946; IPI with TWIST2 PMID:18598946; IPI with COP1 PMID:25117710; 6 more
- KMT5A: enables, IPI with UniProtKB:P62805 PMID:15933069; IPI with TP53 PMID:17707234; IPI with L3MBTL1 PMID:18408754; IPI with UniProtKB:P62805 PMID:21983900; 4 more
- TPSAB1: enables, IPI with NCK1 PMID:17474147; IPI with PIK3R1 PMID:17474147
- IQCB1 (IQ motif containing B1): enables, IPI with CEP290 (occurs in centrosome; occurs in centriole) PMID:18723859; IPI with CEP290 PMID:21565611; IPI with CEP290 (occurs in centrosome; occurs in centriole) PMID:21565611; IPI with NPHP1 PMID:21565611; 26 more
- PEX3: enables, IPI with PEX19 PMID:10704444; IPI with PEX19 PMID:11883941; IPI with PEX19 PMID:12096124; IPI with PEX19 PMID:16189514; 21 more
- CCT3: enables, IPI with RAF1 PMID:12620389; IPI with PACRG PMID:14532270; IPI with ZNRD2 PMID:16189514; IPI with STAT3 PMID:24756126; 18 more
- DUSP6: enables, IPI with MAPK3 PMID:12840032; IPI with MAPK1 PMID:12840032; IPI with MAPK1 PMID:18060821; IPI with MAPK3 PMID:27880917; 8 more
- COX19: enables, IPI with CHCHD4 PMID:23676665
- SPMIP5: enables, IPI with BCAS2 PMID:32296183; IPI with MKRN3 PMID:32296183; IPI with FNDC3B PMID:32296183; IPI with MYOZ3 PMID:32296183; 3 more
- MRPS9: enables, IPI with UniProtKB:P04618 PMID:22190034; IPI with BCCIP PMID:32296183
- NOXO1: enables, IPI with CYBA PMID:16460309; IPI with NOXA1 PMID:16636067; IPI with CYBA PMID:17126813; IPI with NOXA1 PMID:17126813; 4 more
- LRRC8A: enables, IPI with LRRC8E PMID:24790029; IPI with LRRC8B PMID:24790029; IPI with LRRC8D PMID:24790029; IPI with LRRC8C PMID:24790029; 3 more
- CAPZA1: enables, IPI with SH3BP1 PMID:22891260; IPI with CD2AP PMID:22891260; IPI with SH3KBP1 PMID:23178720; IPI with SH3KBP1 PMID:28514442; 12 more
- ZNF883: enables, IPI with CCDC125 PMID:32296183
- KRTAP9-8: enables, IPI with UniProtKB:A2BDE7 PMID:32296183; IPI with CYSRT1 PMID:32296183; IPI with VGLL3 PMID:32296183; IPI with LCE2B PMID:32296183; 78 more
- RUSF1: enables, IPI with IFNGR1 PMID:28514442; IPI with PGRMC2 PMID:32296183; IPI with GPR42 PMID:32296183; IPI with FFAR2 PMID:32296183; 51 more
- ZBTB8A: enables, IPI with ZBTB48 PMID:16189514; IPI with ZNF276 PMID:16189514; IPI with TRIM41 PMID:16189514; IPI with AP1M1 PMID:16189514; 92 more
- USP47 (ubiquitin specific peptidase 47): enables, IPI with POLB PMID:21362556; IPI with AP4M1 PMID:25416956; IPI with RND2 PMID:28514442; IPI with HOGA1 PMID:28514442; 3 more
- NSMCE2: enables, IPI with SMC6 (occurs in Smc5-Smc6 complex) PMID:18086888; IPI with TXLNA PMID:25416956; IPI with SMC6 (occurs in Smc5-Smc6 complex) PMID:26496610; IPI with TXLNA PMID:32296183; 7 more
- HSPA2 (heat shock protein family A (Hsp70) member 2): enables, IPI with HSPBP1 PMID:16189514; IPI with HSPBP1 PMID:16713569; IPI with BAG4 PMID:25036637; IPI with HSF2 PMID:25036637; 63 more
- ASB3: enables, IPI with SH2D2A PMID:25814554; IPI with TLE5 PMID:32296183; IPI with TEPSIN PMID:32296183; IPI with CRACR2A PMID:32296183; 29 more
- HOXD12: enables, IPI with TRAF1 PMID:25416956; IPI with POLR1C PMID:32296183; IPI with FRS3 PMID:32296183; IPI with ACTN3 PMID:32296183; 6 more
- SOX3 (SRY-box transcription factor 3): enables, IPI with CRX PMID:32296183; IPI with ATXN1 PMID:32296183; IPI with TRAF2 PMID:32296183
- GPBP1L1 (GC-rich promoter binding protein 1 like 1): enables, IPI with EIF3E PMID:16189514; IPI with EIF3E PMID:28514442; IPI with CNOT11 PMID:28514442; IPI with CNOT11 PMID:32296183; 4 more
- TMEM39B (transmembrane protein 39B): enables, IPI with PDZK1IP1 PMID:32296183
- CARD6: enables, IPI with RIPK2 PMID:16418290
- SPPL2C: enables, IPI with CYSRT1 PMID:32296183; IPI with NOTCH2NLC PMID:32296183
- ELAVL3: enables, IPI with DYRK1A PMID:36950384; IPI with SYNGAP1 PMID:36950384; IPI with SCN2A PMID:36950384; IPI with SYNGAP1 PMID:37207277
- CCSER2: enables, IPI with NDEL1 PMID:17043677; IPI with NDEL1 PMID:31413325; IPI with NDEL1 PMID:33961781; IPI with NDEL1 PMID:40205054
- BCS1L (BCS1 ubiquinol-cytochrome c reductase complex chaperone): enables, IPI with LETM1 PMID:18628306; IPI with LETM1 (occurs in mitochondrion) PMID:18628306; IPI with MX1 PMID:28514442; IPI with MX1 PMID:33961781; 2 more
- TET2: enables, IPI with OGT PMID:23222540; IPI with OGT PMID:23353889; IPI with HCFC1 PMID:23353889; IPI with WT1 PMID:25601757; 6 more
- SHBG: enables, IPI with UniProtKB:P98158 PMID:16143106
- LRFN5: enables, IPI with TNFRSF14 PMID:27152329; IPI with PTPRF PMID:32822567; IPI with PTPRD PMID:32822567; IPI with PTPRS PMID:32822567
- NFIC: enables, IPI with PARP1 PMID:24145797; IPI with NFIB PMID:25258084; IPI with TH PMID:32296183; IPI with NFIB PMID:33961781; 4 more
- CPN1: enables, IPI with PRKCA PMID:32814053; IPI with YWHAG PMID:32814053; IPI with SETDB1 PMID:32814053; IPI with HLA-A PMID:32814053; 3 more
- RPL23: enables, IPI with RPL5, RPL11, MDM2 PMID:15314173; IPI with BCCIP PMID:16189514; IPI with MDM2 PMID:17110929; IPI with MDM2 PMID:17310983; 6 more
- UBE4B: enables, IPI with UBE2D3 PMID:20696396; IPI with UBE2D2 PMID:20696396; IPI with UBL7 PMID:33961781
- ZSCAN16: enables, IPI with ZNF446 PMID:16189514; IPI with ZNF446 PMID:25416956; IPI with PPL PMID:32296183; IPI with ZSCAN22 PMID:32296183; 7 more
- CCDC112: enables, IPI with TEX9 PMID:16189514; IPI with FSD2 PMID:25416956; IPI with TNIP1 PMID:25416956; IPI with KRT31 PMID:25416956; 6 more
- TIMM8A: enables, IPI with TIMM13 PMID:11956200; IPI with STAM2 PMID:25416956; IPI with KRT15 PMID:25416956; IPI with STAM2 PMID:25910212; 12 more
- EIF1AY: enables, IPI with EIF5B PMID:12569173; IPI with ATXN1 PMID:16713569; IPI with HNF4A PMID:25910212; IPI with HTT PMID:32814053; 1 more
- GBP1: enables, IPI with GBP2 PMID:21151871; IPI with GBP2 (occurs in vesicle) PMID:21151871; IPI with GBP5 PMID:21151871; IPI with GBP5 (occurs in vesicle) PMID:21151871; 16 more
- ARID3C (AT-rich interaction domain 3C): enables, IPI with CBX4 PMID:32296183; IPI with RNF4 PMID:32296183; IPI with C14orf119 PMID:32296183
- SLX9: enables, IPI with GOLGA2 PMID:25416956; IPI with GOLGA2 PMID:31515488; IPI with GOLGA6L9 PMID:32296183; IPI with PICK1 PMID:32296183
- SEC22C: enables, IPI with FATE1 PMID:25416956; IPI with FATE1 PMID:26871637; IPI with GJA8 PMID:32296183; IPI with ZSCAN29 PMID:32296183; 1 more
- TIFA: enables, IPI with TRAF2 PMID:11798190; IPI with UniProtKB:P70196 PMID:15047173; IPI with TIFAB PMID:15047173; IPI with DVL2 PMID:16189514; 33 more
- ZNF555 (zinc finger protein 555): enables, IPI with CCNDBP1 PMID:25416956; IPI with KRTAP10-7 PMID:25416956; IPI with CEP70 PMID:25416956; IPI with CCNDBP1 PMID:31515488
- C6orf89: enables, IPI with SIN3B PMID:23460338; IPI with UniProtKB:A5PKU2 PMID:32296183
- KRTAP10-4: enables, IPI with E4F1 PMID:25416956; IPI with ZNF32 PMID:25416956; IPI with JOSD1 PMID:25416956; IPI with ZSCAN26 PMID:25416956; 5 more
- LIPF (lipase F, gastric type): enables, IPI with UniProtKB:Q6FHY5 PMID:32296183; IPI with LRSAM1 PMID:33961781
- PCMT1 (protein-L-isoaspartate (D-aspartate) O-methyltransferase): enables, IPI with RPIA PMID:25416956; IPI with AIMP2 PMID:25416956; IPI with RPIA PMID:28514442; IPI with RPIA PMID:32296183; 15 more
- KIR3DS1: enables, IPI with HLA-F PMID:27455421; IPI with HLA-B PMID:27649529; IPI with HLA-C PMID:27649529; IPI with HLA-F PMID:27649529; 1 more
- RAG1: enables, IPI with NCK1 PMID:17474147
- KLHL11: enables, IPI with POU6F2 PMID:32296183; IPI with IHO1 PMID:32296183; IPI with UBQLN2 PMID:32296183
- SOX4: enables, IPI with UBE2I PMID:16631117; IPI with ZNF281 PMID:19147588; IPI with TP53 PMID:19234109; IPI with EP300 PMID:19234109; 2 more
- CEP57: enables, IPI with UniProtKB:P27958-PRO_0000037576 PMID:15607035; IPI with MYC PMID:20195357; IPI with RALBP1 PMID:21516116; IPI with GCC1 PMID:21516116; 53 more
- ADIPOQ: enables, IPI with PDGFB PMID:12070119; IPI with ADIPOR1 PMID:16622416; IPI with SGTA PMID:25910212; IPI with BNIP3L PMID:25910212; 60 more
- BLNK: enables, IPI with GRB2 PMID:16912232; IPI with BTK PMID:16969585; IPI with GRB2 PMID:21822214; IPI with UniProtKB:Q5ZMQ7 PMID:21822214; 7 more
- DDR1: enables, IPI with NCK2 PMID:16337946; IPI with PTPN11 PMID:16337946; IPI with WWC1 PMID:18190796; IPI with UBQLN2 PMID:32296183; 2 more
- SCLT1: enables, IPI with HTT PMID:32814053
- CCDC179: enables, IPI with SAMD4B PMID:32296183; IPI with ZNF655 PMID:32296183
- CRNKL1: enables, IPI with CCDC12 PMID:22365833; IPI with CCDC12 PMID:33961781
- AXIN1: enables, IPI with UniProtKB:G1T8E2 PMID:10481074; IPI with GSK3B PMID:10481074; IPI with PPM1A PMID:10644691; IPI with APC PMID:10811618; 134 more
- TNFRSF12A: enables, IPI with TRAF2 PMID:11728344; IPI with TRAF1 PMID:11728344; IPI with TRAF3 PMID:11728344; IPI with TRAF4 PMID:11728344; 10 more
- MTHFD2: enables, IPI with NAGK PMID:32296183
- PRR32: enables, IPI with EFEMP2 PMID:32296183; IPI with HNRNPF PMID:32296183; IPI with DTX2 PMID:32296183; IPI with YTHDF1 PMID:32296183
- ANKRD27: enables, IPI with RAB5A PMID:16525121; IPI with RAB21 PMID:16525121; IPI with UniProtKB:Q9JHW5 PMID:19745841; IPI with UniProtKB:P33175 PMID:22705394; 3 more
- NKX3-1: enables, IPI with TOP1 (occurs in nucleus) PMID:17234752; IPI with TOPORS PMID:18077445; IPI with MYOCD PMID:19797053; IPI with EHMT2 PMID:27339988; 5 more
- MSANTD4: enables, IPI with RALBP1 PMID:28514442; IPI with PSMA1 PMID:32296183; IPI with GNGT1 PMID:32296183; IPI with BYSL PMID:32296183; 6 more
- CXCR6: enables, IPI with RAMP2 (occurs in plasma membrane) PMID:39083597; IPI with RAMP3 (occurs in plasma membrane) PMID:39083597
